ZNF783
Homo sapiens, miEAA, miRTarBase mature

microRNAs (33):
hsa-miR-5002-3p, hsa-miR-3622b-3p, hsa-miR-3622a-3p, hsa-miR-4433a-3p, hsa-miR-3664-3p, hsa-miR-665, hsa-miR-940, hsa-miR-4722-5p, hsa-miR-4284, hsa-miR-4478, hsa-miR-24-3p, hsa-miR-6808-5p, hsa-miR-510-5p, hsa-miR-383-3p, hsa-miR-512-5p, hsa-miR-4649-3p, hsa-miR-6893-5p, hsa-miR-324-3p, hsa-miR-873-3p, hsa-miR-5690, hsa-miR-7977, hsa-miR-1913, hsa-miR-7160-5p, hsa-miR-3121-5p, hsa-miR-1827,
hsa-miR-485-5p, hsa-miR-4695-5p, hsa-miR-6884-5p, hsa-miR-3929, hsa-miR-4784, hsa-miR-3150b-3p, hsa-miR-6765-3p, hsa-miR-4768-3p
